Organism: Homo sapiens
Source: Harmonizome dataset CTD Gene-Disease Associations
Set type: disease
Association: gene-disease associations by manual literature curation
Measurement: association by literature curation

Genes (28):
- IL10 (interleukin 10)
- IL2 (interleukin 2)
- IL4 (interleukin 4)
- IFNA1 (interferon alpha 1)
- IFNA2 (interferon alpha 2)
- STAT3 (signal transducer and activator of transcription 3)
- TLX1 (T cell leukemia homeobox 1)
- BIRC5 (baculoviral IAP repeat containing 5)
- TERF2 (telomeric repeat binding factor 2)
- BMP6 (bone morphogenetic protein 6)
- IFNG (interferon gamma)
- FOXP3 (forkhead box P3)
- CEBPA (CCAAT enhancer binding protein alpha)
- CDK4 (cyclin dependent kinase 4)
- CCND2 (cyclin D2)
- RAF1 (Raf-1 proto-oncogene, serine/threonine kinase)
- CCND1 (cyclin D1)
- FASLG (Fas ligand)
- JUND (JunD proto-oncogene, AP-1 transcription factor subunit)
- KAT2B (lysine acetyltransferase 2B)
- CDKN1B (cyclin dependent kinase inhibitor 1B)
- CCNB1 (cyclin B1)
- RB1 (RB transcriptional corepressor 1)
- PRKCD (protein kinase C delta)
- CASP1 (caspase 1)
- FAS (Fas cell surface death receptor)
- REL (REL proto-oncogene, NF-kB subunit)
- PARP1 (poly(ADP-ribose) polymerase 1)

Set: Leukemia-Lymphoma, Adult T-Cell
Link: http://ctdbase.org/detail.go?type=disease&acc=MESH:D015459
